Organism: Homo sapiens
Source: ChEA3 tissue library, skin
Content: genes co-expressed with the factor in samples of this tissue

Co-expressed genes (300):
MTMR2 RPS4XP1 KNOP1P4 RP13-539F13.2 RP5-1053E7.2 MRPL50P4 MZT1P1 ZNF29P AC010525.5 RP1-261D10.1 CTD-2282P23.1 RP1-85D24.3 SCAND3P1 MRRFP1 RAD18 SUMO2P18 RARS2 RP11-710M11.1 NAE1 AC144568.4 RP5-1073F15.1 RP11-467J12.2 MAP10 ALKBH2 CASP3
PDHB DDX27 SNRPD2P1 GALM TIMMDC1 FGF1 PGAP4 FTH1P12 USP27X RP11-51F16.8 CH17-219N22.1 TADA2A IFNAR1 OR4A49P CEP104 RRP8 OSBPL9 SEPTIN7P1 EEF1A1P38 HMGN1P15 PGAM1P10 TMIGD2 HNRNPA1P29 XXBAC-BPG111L9.8 PIGBOS1
GAPDHP38 FAM114A1 CAMK2D CTD-2550O8.5 PDE12 TRAPPC2B VPS26BP1 CTD-2073O6.1 ACTG1P11 ACTG1P2 CNOT7P2 RP11-212P7.1 BCLAF1P1 RPL7P26 RP11-64K12.1 FXR1 WWC2 AC009362.2 RPF2 MMADHC DYNLL1P4 CTD-2194F4.2 RGPD8 PNPO AC017035.2
EEF1A1P42 RPS7P3 ELOCP19 VIRMA DUXAP7 GLRX2 NPM1P22 TBC1D28 PIGK SRP68P3 FKBP7 RPL5P27 RP11-479I16.2 METTL22 RP11-181C21.4 RP5-1057J7.1 TEFM PRPF38A LDHAP5 ZNF619P1 HSPA8P7 NR2E3 LDHAP1 PHLDB2 PIP4P2
RBBP4P1 CRAMP1 POLG2 CTA-242H14.1 RP11-553P9.1 RPS4Y2 RP11-548K23.11 ZBTB38 HECW1 DCAF13 PSME2P2 CAP2 ITGA4 DHRSX ACTG1P21 RPS14P4 ACTBP8 RP11-570G20.1 DIABLO PXK RP11-278L15.6 RP1-168P16.3 POLR2B CEP290 SEC22B
VAX1 RP11-64K7.1 GAPDHP71 HMGB1P16 RP11-665C16.9 IFITM2 EEF1A1P22 ATP5F1AP3 HSPE1-MOB4 CALU DNAJC16 SLC25A41 KYAT3 FRG1CP PRPF18 GOLGA3 FTLP15 AP000797.1 ATP5PB RP1-72A23.3 CLDN18 RP13-585F24.1 RP11-69L16.5 FKBP1C RPL21P8
NDUFS4 MPP4 RP11-1084A12.1 CFL2 ACTG1P1 EEF1A1P28 RPL15P20 SMYD3 RIPK2 TSEN2 GAPDHP64 RP11-889L3.1 DDX10 RND3 RPS3P6 COQ5 EEF1A1P8 AP000295.9 RP11-63K6.1 AC068533.7 RP11-205M3.1 SEPTIN2 RP11-439L8.2 CTD-2063L20.1 EEF1GP1
AC067945.3 RP11-398J16.1 RHOBTB3 EEF1A1P2 DSTNP2 ANXA2P1 PRDX3 AC093107.7 CEP170 SLC25A5P1 RPL18AP8 CWC22 HNRNPA1P32 PAFAH1B2 GAPDHP70 DDX47 TMSB10P1 HNRNPA1P41 RPL5P12 TBX15 ANXA2P2 ART3 ZNF195 NSUN4 ACTBP1
TBC1D3G RP11-745A24.2 CRTAM EEF1A1P19 PCID2 BZW1P1 RWDD2A HSP90B2P CTTN PHACTR2 RP11-288E14.2 NOAZFP ZNF277 RPS16P9 CERKL RPL7P50 CNN2P4 NDUFV2P1 ACTBP2 RPL7P8 RPL5P17 DYNC2H1 CEP95 RP11-1O7.1 SAR1A
RPS11P5 GPS2P1 ESD CACUL1 GAPDHP72 PHF20 MRPS36P1 RPSAP66 ADH5P2 ELOCP3 CTC-303L1.1 RP11-34P1.1 RP11-106M7.4 DNAJA2 VTI1A MORN2 TCP1 AC018738.2 BCAS2 ANXA2P3 BAG2 C1GALT1C1 RP13-926M18.1 ANXA2 RP11-762I7.5
LINC00674 RP5-1056L3.3 TMEM263 RPL10P5 TUBBP1 CDKL3 AC108938.5 EEF1A1P29 EID1 PSMA3 CALM2P3 CFHR3 EEF1A1P14 RP11-79P5.10 AK6 B3GNT6 ANKMY2 COPB2 HPF1 RP11-209A2.1 NDUFA5P6 ZNF790 TCIM PDLIM1P1 CH17-12M21.1
NPM1P51 RPL7P6 EEF1GP5 PNPT1 LILRA2 PGM3 RP11-611O2.3 EIF4EP2 ZFP1 RP11-302F12.2 RP11-111F16.2 HSPA8P1 EEF1A1P30 RP11-85G20.2 ANXA1 NPM1P18 AL360294.1 HSPA8P18 RPL23AP43 RP11-532L16.1 XKR5 BRD8 SIM2 SIX1 GAPDHP61

Transcription factor: MSANTD4 (Myb/SANT DNA binding domain containing 4 with coiled-coils)
